Gene set: PMC9464399-12872 2022 2841 MOESM3 ESM.xlsx-all Genes-7 D Vs 28 D Down
Species: Homo sapiens
Database: Enrichr library Rummagene signatures
Study: PMC9464399
Set type: gene sets mined from supplementary tables of open-access papers
Resource: https://rummagene.com/

Labelled down (59):
- ACTC1 (actin alpha cardiac muscle 1)
- ADRB1 (adrenoceptor beta 1)
- ART5 (ADP-ribosyltransferase 5)
- ATP9A (ATPase phospholipid transporting 9A)
- BGN (biglycan)
- CABLES1 (Cdk5 and Abl enzyme substrate 1)
- CASQ1 (calsequestrin 1)
- CCDC146 (coiled-coil domain containing 146)
- CDH17 (cadherin 17)
- CLU (clusterin)
- COLGALT2 (collagen beta(1-O)galactosyltransferase 2)
- COX7A1 (cytochrome c oxidase subunit 7A1)
- DACT3 (dishevelled binding antagonist of beta catenin 3)
- DKK2 (dickkopf Wnt signaling pathway inhibitor 2)
- DKK3 (dickkopf Wnt signaling pathway inhibitor 3)
- DNAAF3 (dynein axonemal assembly factor 3)
- DNAJB5 (DnaJ heat shock protein family (Hsp40) member B5)
- DTNA (dystrobrevin alpha)
- FAM131C (family with sequence similarity 131 member C)
- FSD2 (fibronectin type III and SPRY domain containing 2)
- FXYD6 (FXYD domain containing ion transport regulator 6)
- FXYD6P3 (FXYD domain containing ion transport regulator 6 pseudogene 3)
- FYB2 (FYN binding protein 2)
- GPC1 (glypican 1)
- GPT (glutamic--pyruvic transaminase)
- GZMK (granzyme K)
- IGF2 (insulin like growth factor 2)
- IRS1 (insulin receptor substrate 1)
- IRX5 (iroquois homeobox 5)
- ITGB1BP2 (integrin subunit beta 1 binding protein 2)
- ITGB4 (integrin subunit beta 4)
- KCNH5 (potassium voltage-gated channel subfamily H member 5)
- KLHL29 (kelch like family member 29)
- LPL (lipoprotein lipase)
- LRRC26 (leucine rich repeat containing 26)
- MEOX1 (mesenchyme homeobox 1)
- MRGPRF (MAS related GPR family member F)
- NFASC (neurofascin)
- NTN4 (netrin 4)
- NUP62CL (nucleoporin 62 C-terminal like)
- PCDHB16 (protocadherin beta 16)
- PIGR (polymeric immunoglobulin receptor)
- RBFOX1 (RNA binding fox-1 homolog 1)
- RBFOX3 (RNA binding fox-1 homolog 3)
- REP15 (RAB15 effector protein)
- RHOD (ras homolog family member D)
- ROPN1 (rhophilin associated tail protein 1)
- ROPN1B (rhophilin associated tail protein 1B)
- SGCG (sarcoglycan gamma)
- SLC25A53 (solute carrier family 25 member 53)
- SLC4A3 (solute carrier family 4 member 3)
- SRPK3 (SRSF protein kinase 3)
- SYT9 (synaptotagmin 9)
- TNNC1 (troponin C1, slow skeletal and cardiac type)
- TRIM29 (tripartite motif containing 29)
- TTC9 (tetratricopeptide repeat domain 9)
- VXN (vexin)
- WFIKKN2 (WAP, follistatin/kazal, immunoglobulin, kunitz and netrin domain containing 2)
- XKR4 (XK related 4)
